Relations of Homo sapiens GRIN2B in curated interaction databases, through Pathway Commons

GRIN2B interacts with ACTN2 (BioGRID/HPRD) [PMID 9009191, 16120608]; AP1M1 (BioGRID/HPRD) [PMID 15254094]; AP2M1 (BioGRID/HPRD) [PMID 15254094]; AP4M1 (BioGRID/HPRD) [PMID 15254094]; APC (HPRD) [PMID 9326658]; APLP1 (BioGRID) [PMID 25683482]; APLP2 (BioGRID) [PMID 25683482]; APP (BioGRID) [PMID 19811606, 23621516]; ARHGAP32 (BioGRID/HPRD) [PMID 12857875]; CAMK2A (IntAct/BioGRID/HPRD) [PMID 9694809, 11459059, 16120608, 16436603, 19453375]; CAMK2B (HPRD) [PMID 16436603]; CAMK2D (HPRD) [PMID 16436603]; CAMK2G (BioGRID/HPRD) [PMID 9670010, 16436603, 28636948]; CAMK2N1 (HPRD) [PMID 12650977]; CAPN1 (IntAct/BioGRID/HPRD) [PMID 10846184, 25241761]; CSNK2A1 (BioGRID) [PMID 20869595]; CSNK2A2 (BioGRID) [PMID 20869595]; CSNK2B (BioGRID) [PMID 20869595]; DLG1 (IntAct/BioGRID/HPRD) [PMID 8601796, 11997254, 24550280, 29144123, 30126976, 35914814]; DLG2 (IntAct/BioGRID/HPRD) [PMID 9278515, 9806853, 11997254, 35914814]; DLG3 (BioGRID/HPRD) [PMID 9278515, 11937501, 11997254, 12738960]; DLG4 (IntAct/DIP/BioGRID/HPRD) [PMID 7569905, 8601796, 9278515, 9326658, 9581762, 11723117 and 9 more]; DPYSL2 (IntAct) [PMID 30871964]; EGFR (BioGRID) [PMID 30298963]; EPHB2 (HPRD) [PMID 11799243].
GRIN2B interacts with ERBIN (BioGRID) [PMID 11278603]; EXOC3 (BioGRID) [PMID 12738960]; EXOC4 (BioGRID/HPRD) [PMID 12738960]; EXOC7 (BioGRID) [PMID 12738960]; FYN (BioGRID/HPRD) [PMID 9670010, 10458595]; GRIN1 (IntAct/BioGRID/HPRD) [PMID 8139656, 11588171, 12391275, 15888440, 17459877, 18233995 and 4 more]; GRIN2A (BioGRID) [PMID 15888440, 33961781]; GRIN3A (BioGRID/HPRD) [PMID 11588171, 12391275, 17997397]; HECTD4 (BioGRID) [PMID 36527595]; IL16 (HPRD) [PMID 10479680]; KDM5B (BioGRID) [PMID 19336002]; LIN7A (BioGRID/HPRD) [PMID 10341223]; LIN7B (BioGRID) [PMID 10341223]; LRRC7 (HPRD) [PMID 16120608]; MAGI3 (BIND/IntAct/HPRD) [PMID 10748157]; MAP1A (BioGRID) [PMID 33000527]; MIB2 (BioGRID) [PMID 17962190]; NETO1 (BioGRID) [PMID 23621516]; PATJ (HPRD) [PMID 9647694]; PIK3CA (HPRD) [PMID 10620012]; PLCG1 (HPRD) [PMID 9231720]; PPP1CA (IntAct) [PMID 19453375]; PPP2CB (HPRD) [PMID 11588171]; PRKCA (BioGRID/HPRD) [PMID 9670010, 12147342]; PRKCB (HPRD) [PMID 12147342].
GRIN2B interacts with PRKCG (HPRD) [PMID 12147342]; PRKN (IntAct/BioGRID/HPRD) [PMID 11679592, 25241761]; PTPN11 (HPRD) [PMID 10381539]; PTPN12 (IntAct) [PMID 19167335]; PTPRB (IntAct) [PMID 19167335]; PTPRC (IntAct) [PMID 19167335]; PTPRG (IntAct) [PMID 19167335]; PTPRJ (IntAct) [PMID 19167335]; RACK1 (BioGRID/HPRD) [PMID 12524444]; RASGRF1 (BioGRID) [PMID 14622581]; SCRIB (IntAct) [PMID 29144123, 30126976]; SLC1A1 (BioGRID) [PMID 17459877]; SNCA (BioGRID) [PMID 33000527]; SPTAN1 (BioGRID) [PMID 9670010]; SRC (HPRD) [PMID 10884433]; SYNGAP1 (HPRD) [PMID 9620694]; TANC1 (HPRD) [PMID 15673434]; TOM1L1 (HPRD) [PMID 10341223].
GRIN2B is in a complex with GRIN1 (IntAct) [PMID 14681455, 18184566, 19793963, 22246434, 24386575, 24876489 and 2 more]; GRIN2A (IntAct) [PMID 14681455, 18184566, 19793963, 22246434, 24386575, 25556790 and 1 more].